Transcription factor: ZNF10 (zinc finger protein 10)
Species: Homo sapiens
Database: ChEA3 tissue library, adipose
Content: genes co-expressed with the factor in samples of this tissue

Co-expressed genes (300):
TIA1, ZRANB2, SRSF11, ZDHHC17, PCMTD2, RNF146, SF3B1, TRMT13, ARGLU1, FBXO3, CCNT2, THOC1, MFSD8, METTL14, LUC7L2, RBM26, FYRD1, NR2C1, PHF10, HNRNPH1, ZMAT1, USPL1, TMEM168, CREBZF, ZNF449,
ZMYND11, TTC14, FAR1, LUC7L3, GABPA, AC069282.6, ANAPC4, SNRNP48, PRP4K, CRYGS, GPBP1, ZNF84, CCDC82, SACM1L, WSB1, ZNF224, UBXN4, PAXBP1, PNISR, CD46, CEP120, MTF2, CEP57, IQCB1, FBXL3,
ZNF540, SLC25A27, HMGB1, ABCA11P, MSANTD2, CPSF6, CCDC39, UFL1, POLI, CLK1, PCMTD1, SRSF5, SLC25A36, CGGBP1, ZNF326, ZDHHC6, ZNF25, PLEKHF2, SEPSECS, ZNF700, IKZF5, BNIP2, TUBE1, FANCL, PCNP,
ATG14, TTC32, ZNF83, RBM39, CCDC14, CASD1, DMTF1, ANKRD10, TBC1D15, SFPQ, DCUN1D4, PRKAA1, GOLGA8J, DDX42, LRRCC1, DDX17, PPWD1, SS18L1, OSBPL9, CRBN, ZNF204P, ZBTB14, IMPG1, VAMP4, LRRC39,
PAFAH1B1, DYNC1LI2, ANKRD49, DPY19L2, YTHDC2, SERINC1, ZBTB26, ZNF182, PJVK, NEK3, RP11-488L18.4, CCDC191, RP11-278C7.1, ORMDL1, RIMKLB, N4BP2L1, ZNF24, KHDC4, TARBP1, SENP6, TTC33, ZC3H7A, USP12, PRPF38B, U2SURP,
YTHDC1, UPF3B, SRSF10, GPCPD1, SEC62, PLSCR4, MARCHF7, PRKAR1A, ZNF33A, CLDND1, REV1, KLHDC1, NHLRC3, C11orf58, CMPK1, IGIP, UBL3, GATAD1, MORF4L1, MYSM1, GOLGA8N, ANKRD29, TMEM167B, TM9SF3, BTAF1,
PPP4R1L, KLHL23, RWDD3, CCDC68, ERCC5, FHIP2A, LEPROT, SEPTIN2, HP1BP3, ZMYM6, CSDE1, SELENOP, FCHO2, MAPK8, MAGOH2P, RASA2, RSRC2, ADGRL4, DPY19L2P1, ENPP4, UACA, SMARCE1, SENP7, CEPT1, TAF9B,
ADAT2, LIMA1, ZNF682, NR1D2, ODR4, VCPKMT, SCML1, ZBTB1, RYK, CTSO, PPM1A, KBTBD2, RCOR3, ANGEL2, GNRH1, SEPTIN7, THAP12, OGT, BDH2, FMO4, ABCA5, FGFR1OP2, SLU7, TSPAN12, SAXO6,
FAM107B, GOLGA8A, CEBPG, TMEM50B, RRN3P1, NAA16, ARL15, LIG4, FNBP4, ERMARD, ATF2, TENT2, ZNF266, RIOK3, ZC3H11A, CREBL2, EOGT, UBA5, KATNBL1, TRAPPC6B, RABL3, FAM8A1, HBP1, RNPC3, LRRC70,
STX16, LSM14A, GOLGA6L5P, GGNBP2, MSL3, SYCP2, SKAP2, PABIR2, TSN, SPIN3, ZDHHC21, FRA10AC1, OGA, IFNGR1, CALCOCO2, CD164, KRIT1, SREK1IP1, SYPL1, MBTD1, MTERF2, LMBRD1, ARHGAP19, CYBRD1, CEP44,
EMC2, HNRNPDL, RGPD6, OXR1, STX7, AP1S2, CCDC50, EXOC1, AMY2B, RFXAP, SMNDC1, ATP8A1, DORIP1, PDE6C, NAB1, GPRASP1, NFYB, ZNF441, RSRP1, PICALM, CDRT4, RBBP6, PRPF39, HNRNPH3, C4orf33,
PPP3R1, LPAR6, KMT5B, AGTPBP1, PNRC2, DPP8, SAP30L, NEK7, AIDA, TAPT1, PPP4R3B, SPARCL1, ECM2, PAPOLA, RAB14, SH3BGRL2, RNF19A, DDHD2, ALDH1A1, H2AZ2, RAP1B, MYCT1, RHOQ, CWC25, RP11-517P14.7
